Compounds and their targets, Probes & Drugs
Organism: Homo sapiens

BE-13793C: EGFR (biochemical pActivity 4.54); PRKCA (biochemical pActivity 4.4)
ICX5609207: EGFR (biochemical pActivity 4.61; cellular pActivity 6.0)
PD241556: EGFR (biochemical pActivity 4.66)
N-(2-Chloro-phenyl)-2-hydroxy-benzamide: EGFR (biochemical pActivity 4.85)
PD180357: EGFR (biochemical pActivity 4.85; cellular pActivity 6.0); ERBB2 (biochemical pActivity 4.74)
PD084623: EGFR (biochemical pActivity 4.86); ERBB2 (biochemical pActivity 4.86); SRC (biochemical pActivity 7.28)
TYRPHOSTIN A46: EGFR (biochemical pActivity 5.0)
PD155981: EGFR (biochemical pActivity 5.1); MAP2K7 (inhibitor; covalent)
PD081097: EGFR (biochemical pActivity 5.15); SRC (biochemical pActivity 7.05)
PD120941: EGFR (biochemical pActivity 5.15; cellular pActivity 5.16)
PD179868: EGFR (biochemical pActivity 5.16)
PD127851: EGFR (biochemical pActivity 5.2)
HTS-00213: EGFR (biochemical pActivity 5.2)
PD235436: EGFR (biochemical pActivity 5.33); TEC (biochemical pActivity 7.23); BTK (covalent; biochemical pActivity 8.12; cellular pActivity 8.12)
PD235450: EGFR (biochemical pActivity 5.35); BTK (covalent; biochemical pActivity 8.06; cellular pActivity 8.06); TEC (biochemical pActivity 7.3)
ICX5608963: EGFR (biochemical pActivity 5.41); PDGFRB (biochemical pActivity 5.33)
TECTORIGENIN: EGFR (biochemical pActivity 5.48)
BGB8035: EGFR (biochemical pActivity 5.48); TEC (biochemical pActivity 6.67); BTK (covalent; biochemical pActivity 8.12; cellular pActivity 8.12)
PD217848: EGFR (biochemical pActivity 5.53)
PD182885: EGFR (biochemical pActivity 5.57; cellular pActivity 5.57); GRM5 (cellular pActivity 6.89)
TYRPHOSTIN B48: EGFR (biochemical pActivity 5.58); PDGFRB (biochemical pActivity 5.0)
PD235437: EGFR (biochemical pActivity 5.61); BTK (covalent; biochemical pActivity 7.64; cellular pActivity 7.64)
PD088658: EGFR (biochemical pActivity 5.64; cellular pActivity 5.66); XDH (biochemical pActivity 7.31)
PD128722: EGFR (biochemical pActivity 5.68); KCNE1 (biochemical pActivity 4.57); GPR119 (cellular pActivity 7.96)
PD182445: EGFR (biochemical pActivity 5.6; cellular pActivity 5.35)
PD235442: EGFR (biochemical pActivity 5.7); TEC (biochemical pActivity 6.45); BTK (covalent; biochemical pActivity 8.22; cellular pActivity 8.22)
PD088612: EGFR (biochemical pActivity 5.71; cellular pActivity 5.72); XDH (biochemical pActivity 7.97)
PD235444: EGFR (biochemical pActivity 5.75); TEC (biochemical pActivity 6.26); BTK (covalent; biochemical pActivity 7.96; cellular pActivity 7.96)
PD088728: EGFR (biochemical pActivity 5.81; cellular pActivity 5.82); XDH (biochemical pActivity 7.61)
PD243559: EGFR (biochemical pActivity 5.8; cellular pActivity 5.7)
TYRPHOSTIN B56: EGFR (biochemical pActivity 5.96)
PD180871: EGFR (biochemical pActivity 5.97); ABL1 (biochemical pActivity 4.7); ABL2 (biochemical pActivity 4.7)
ST271: EGFR (biochemical pActivity 6.0)
PD128822: EGFR (biochemical pActivity 6.0); ERBB2 (cellular pActivity 5.19)
TYRPHOSTIN B52: EGFR (biochemical pActivity 6.03)
PD134468: EGFR (biochemical pActivity 6.05); ERBB3 (biochemical pActivity 8.7)
PD172639: EGFR (biochemical pActivity 6.07); VHL (biochemical pActivity 6.07)
PD235490: EGFR (biochemical pActivity 6.13); FGFR2 (covalent; biochemical pActivity 6.59)
PD018712: EGFR (biochemical pActivity 6.13); ILK (biochemical pActivity 5.81)
SKS-927: EGFR (biochemical pActivity 6.14); SRC (biochemical pActivity 8.41)
